GOMF_DNA_TRANSLOCASE_ACTIVITY
Homo sapiens, MSigDB 2026.2.Hs, GO molecular function

DNA translocase activity

Exact source: GO:0015616

Members (5):
ERCC6L, FBH1, HLTF, RAD54B, RAD54L
